Transcription factor: SRSF4 (serine and arginine rich splicing factor 4)
Species: Homo sapiens
Database: TFLink, small- and large-scale evidence

Targets (590):
ABCB6, ABHD5, ACADM, ACADSB, ACOX3, ACP1, ACSL3, ACTL6B, ACTN4, ACYP2, ADAT2, ADGRL1, ADIPOR1, ADK, ADPGK, AGBL2, AGPS, AKIRIN1, AKR1C1, AKT2, ALKBH5, ALKBH7, AMDHD2, AMZ2, ANO10,
AOC3, APTX, ARFGAP2, ARFGEF2, ARFRP1, ARHGEF1, ARID1A, ARK2N, ASXL1, ATAT1, ATP9B, ATR, ATRN, AVL9, B3GLCT, BLMH, BMI1, BOLA3, BRD2, BSCL2, C18orf32, C2CD2L, C2CD5, C3, C6orf47,
C6orf62, CALM1, CALM2, CALM3, CARINH, CARNMT1, CASK, CASZ1, CBLN3, CCAR2, CCDC127, CCDC34, CCN2, CCND1, CCNI, CDC25C, CDK19, CDKN1A, CDKN1B, CDYL, CENPS, CENPS-CORT, CENPX, CFL2, CFLAR,
CHD4, CHMP2A, CHMP3, CHP1, CILK1, CIRBP, CLASP2, CLCN2, CLDND2, CLN5, CLOCK, CLSTN1, CLUH, CNEP1R1, CNOT7, CNPPD1, COG1, COG5, CORO7, COX19, CPSF1, CPSF3, CPT1B, CRTC2, CSRNP2,
CSTB, CTNNA1, CTSB, CUL4A, CUL7, CXorf38, CXXC5, DAB2IP, DCAF1, DCUN1D1, DDX1, DDX39B, DDX55, DECR2, DEK, DERA, DGAT1, DHCR24, DHRS11, DIS3L2, DNAAF5, DNAJA1, DNAJA3, DNAJB1, DNAJB14,
DNAJB4, DNAJC10, DNAJC25, DNAJC25-GNG10, DORIP1, DPH7, DR1, DRC10, DSCAML1, DUS4L, DVL2, DYNLRB1, E2F6, EDC4, EDF1, EEF1A1, EEF1AKMT1, EGLN2, EHD1, EIF2AK1, EIF4A2, ELK4, ELP2, EMC7, EMX1,
ENTPD6, EPAS1, EPHX3, EPS8, ETV2, EXD1, EXOSC6, EXOSC7, FAAH, FADS1, FAM131A, FAM177A1, FAM222A, FAM222B, FAM229A, FAM53C, FBF1, FBXO24, FBXO31, FBXW2, FDFT1, FGFR3, FITM2, FKBP3, FLOT1,
FOXK2, FOXP1, FOXQ1, FRG1, FRS3, FUS, GALNS, GALT, GARS1, GCFC2, GCLC, GDF15, GEMIN5, GEMIN6, GET4, GFOD2, GLMN, GLO1, GLT8D2, GMEB2, GNAS, GOLGA4, GPS2, GPSM2, GSAP,
GSK3B, GTF2A1, GTF2A2, GZF1, GZMM, H2AC11, H2AC4, H2AC6, H2AC7, H2AX, H2BC14, H2BC17, H2BC4, H3-3A, H3C1, HAAO, HAPSTR1, HCFC1R1, HCFC2, HDHD2, HEXD, HHEX, HIRA, HMGN2, HNRNPA0,
HNRNPA1, HNRNPC, HNRNPK, HNRNPUL2, HNRNPUL2-BSCL2, HS1BP3, HSD17B8, HSPA5, HSPD1, HSPE1, HSPE1-MOB4, HSPG2, HYAL3, ID3, IDE, IER5L, IKZF5, IL18R1, IL6ST, IMMT, IMPDH2, ING5, INO80C, INSR, INTS10,
IST1, ITGAV, ITGB1BP1, JMJD4, JMJD6, JSRP1, JUNB, KANSL3, KCNJ4, KCTD18, KCTD20, KHK, KHNYN, KIF13A, KIF16B, KIFC2, KLF6, KMT2C, KMT5B, KPNB1, KRT8, LANCL2, LBX2, LDHA, LIME1,
LIPT2, LNPEP, LRCH4, LRFN2, LRRC1, LRRC23, LRRC28, LRRC41, LRRC45, LRRC59, LRRC8B, LRRFIP1, LSM5, LSM7, MAML3, MANBAL, MANF, MAP1LC3B, MAPK1IP1L, MAPK8IP3, MARCKSL1, MAT2A, MAZ, MCEE, MED12L,
MERTK, MESD, METTL5, METTL9, MFSD12, MIA2, MIF, MISO1, MKKS, MKNK2, MMP15, MMP24OS, MPHOSPH10, MPHOSPH8, MROH8, MRPL40, MSANTD2, MSH4, MSL1, MST1, MTDH, MTERF4, MTG1, MTHFD1L, MTHFD2,
MTHFD2L, MYADM, MYC, NAA80, NADK2, NAE1, NAGK, NARF, NAT10, NCOA3, NDST2, NDUFAB1, NECAB3, NEK8, NFE2L1, NFE2L2, NFKB2, NFKBIZ, NLRP1, NME2, NOCT, NOL7, NOP56, NPRL3, NRAS,
NRF1, NSFL1C, NT5DC2, OAZ1, OGDH, OGFOD3, P4HB, PABPC1, PABPN1, PACS1, PARP4, PCBD2, PCDH9, PCID2, PCK2, PCSK6, PDE8A, PDF, PDLIM1, PEX3, PGRMC2, PGS1, PHACTR2, PHAF1, PHF1,
PHKG2, PIGH, PITHD1, PLEC, PLEKHA8, PLEKHG4, PLIN2, PMM1, PNRC1, POFUT3, POLA2, POLD3, POLDIP2, POLE4, POLR2H, POLR2L, POLR3E, POMT1, POR, PPA2, PPP1R14B, PPP2CB, PRAG1, PRDX1, PREB,
PRKCG, PRPF19, PSIP1, PSMD12, PTEN, PTP4A1, PTPRA, PTPRU, PXT1, RAB11B, RAB35, RAD23A, RAP1GAP, RAP2B, RBM15B, RBM39, RBPJ, RCE1, REEP4, RELT, REPIN1, REPS1, RETREG2, RFX2, RIOX2,
RMDN2, RMI1, RNF103, RNF123, RNF19B, RPAP2, RPL13, RPL13A, RPL18A, RPL19, RPL3, RPLP0, RPP38, RPS12, RRP36, RTKN, RUSF1, SAMD11, SAMD13, SCFD1, SCRIB, SDC4, SDHA, SDHAF4, SELENOP,
SEPTIN10, SERPINB9, SESN2, SETD1A, SF3B1, SFPQ, SGMS1, SGO2, SH3YL1, SHMT1, SIGMAR1, SLC25A4, SLC2A4RG, SLC34A3, SLC35H1, SLC38A2, SLC39A13, SLC39A6, SLC39A7, SLC7A5, SLC9B1, SMARCA4, SMARCD2, SMOC1, SMOX,
SNAP47, SNAPC5, SNTB2, SOCS1, SOWAHC, SP5, SPATS2L, SPHK1, SPIRE2, SPPL2B, SPSB2, SRCIN1, SRPK1, SRSF10, SRSF5, SRSF7, STAG1, STAT1, STIP1, STK35, SUN2, SUPT3H, SURF6, SYNRG, SYT5,
SYT7, TAB2, TAF15, TAF3, TAF4, TBC1D5, TBCD, TENT4B, TF, THBS1, THBS2, THOC6, TJP3, TLX2, TM7SF2, TMED3, TMEM117, TMEM123, TMEM177, TMEM201, TMEM214, TMEM39B, TMSB10, TNFRSF19, TNRC6C,
TOB1, TOB2, TOMM34, TOMM6, TOP2A, TPCN1, TRA2B, TRAPPC9, TRIM28, TRIM7, TRNAU1AP, TSPAN4, TSSK3, TTC23, TTC9C, TUBB, TUBB3, TUBB4B, TUBGCP3, TXNDC11, UBA52, UBC, UBE2F, UBE2F-SCLY, UBE2R2,
UCKL1, UGDH, UNC5B, UQCC5, UQCRC1, UQCRH, USP19, USP3, UTS2B, VARS2, VASN, VAX2, VDAC3, VMA12, VPS13D, VPS28, VPS37A, VPS37D, VSNL1, WIPF2, WWOX, XBP1, XRCC2, XTBD1, YEATS4,
ZBED4, ZBED8, ZC3H12A, ZC3H7B, ZDHHC3, ZFP1, ZFTRAF1, ZGPAT, ZNF395, ZNF581, ZNF609, ZNF703, ZNF775, ZNF787, ZNF821
